Gene set: CDKL1
Species: Homo sapiens
Database: Harmonizome dataset Kinase Library Serine Threonine Kinome Atlas
Description: cyclin-dependent kinase-like 1 (CDC2-related kinase). This gene product is a member of a large family of CDC2-related serine/threonine protein kinases. It accumulates primarily in the nucleus. Two transcript variants encoding different isoforms have been found for this gene. [provided by RefSeq, Aug 2013] (NCBI Entrez Gene Database, 8814)
Set type: kinase
Association: substrate-kinase associations from high-thorughput phosphoproteomics data
Measurement: protein phosphorylation by PSPA

Genes (100):
KAT5, SYNPO2L, NCF4, KHNYN, FGD5, MAPRE2, CRTC1, BOP1, SRSF2, PCLO, PHRF1, TERT, ATXN2, PROB1, RPUSD1, TACC2, MKI67, BIRC6, KATNIP, SIRT6, TNIP1, TTN, SLBP, CBARP, TANC2,
MICAL3, PPM1J, CASKIN1, PALLD, LSM11, SHROOM3, GTF2I, RBL2, PRRC2A, TGIF1, ACAP1, CEP131, GON7, GSS, CCDC187, GIGYF2, REXO1, INO80C, ERBIN, PEX39, AMPH, PLEKHA4, ZNF777, NHSL1, NFIX,
VPS13D, JSRP1, AUTS2, ZBED4, CCDC74B, MPLKIP, TP53BP2, ZC3H13, ARHGAP23, SCAF11, SPTBN1, HNRNPF, NIPBL, PARD3, PPP1R13B, PPP1R13L, TBKBP1, FAT2, MTX1, UBA6, CARMIL2, RASL11A, DROSHA, ZNF219, REV3L,
PDGFRA, METTL14, FBRS, BTBD10, MAST1, NUMA1, DGKQ, MAP2K1, WIZ, CAMSAP2, NCBP3, C16orf54, MED9, CLASP1, DLG5, CHRM1, CCDC74A, RBM12B, RBM8A, MMP14, SETD1A, KIF19, ASCL2, KIF1C, GPRIN1
